# GNF-Pf-3955

Organism: Homo sapiens
Source: DSigDB
Evidence: ChEMBL activity

Targets (2):
- HSD17B10 (hydroxysteroid 17-beta dehydrogenase 10): Potency 25118.9 nM
- MCL1 (MCL1 apoptosis regulator, BCL2 family member): IC50 3567.91 nM
